# heart valve disease

Organism: Xenopus laevis
Source: Alliance of Genome Resources disease annotations
Evidence codes: IEA electronic annotation

A heart disease involving one or more of the four valves of the heart (the aortic and mitral valves on the left and the pulmonary and tricuspid valves on the right).

Associated genes (10):
- mmp9.S (matrix metallopeptidase 9 gene 1 S homeolog): marker via orthology, IEA based on MMP9 (Hsa)
- nodal.S (nodal growth differentiation factor S homeolog): implicated via orthology, IEA based on NODAL (Hsa)
- mmp9.2.L (matrix metallopeptidase 9 gene 2 L homeolog): marker via orthology, IEA based on MMP9 (Hsa)
- mmp2.S (matrix metallopeptidase 2 S homeolog): marker via orthology, IEA based on MMP2 (Hsa)
- mmp9.2.S (matrix metallopeptidase 9 gene 2 S homeolog): marker via orthology, IEA based on MMP9 (Hsa)
- col1a2.S (collagen type I alpha 2 S homeolog): implicated via orthology, IEA based on COL1A2 (Hsa)
- ace.L (angiotensin I converting enzyme L homeolog): implicated via orthology, IEA based on ACE (Hsa)
- nodal.L (nodal growth differentiation factor L homeolog): implicated via orthology, IEA based on NODAL (Hsa)
- lrp5.L (LDL receptor related protein 5 L homeolog): marker via orthology, IEA based on LRP5 (Hsa)
- col1a2.L (collagen type I alpha 2 L homeolog): implicated via orthology, IEA based on COL1A2 (Hsa)

Further genes annotated to more specific terms (226):
jph2.S, vwf.L, pld1.L, acad9.S, map1lc3a.S, mgp.L, notch1.L, fzd3.S, tbx1.S, myl9.L, dchs1.S, ctsl.L, adgrl4.L, des.L, actc1.L, gja5.L, jag1.S, hspd1.S, smad6.2.L, mthfr.S, fkbp6.L, jarid2.S, myl2.S, map1lc3a.L, gja5.S,
lamp2.S, il6.S, coa6.L, tnni3.S, myh6.S, mmp1.S, myh7b.L, tcap.L, lmna.S, nfatc1.L, klhl24.L, gsn.L, myo6.L, ndufs2.L, sos1.L, myl3.L, mybpc3.S, dchs1.L, fto.L, igf1.S, cav3.2.S, sp7.L, prkag2.L, krasl.S, ptpn1.L,
myh6.L, flt4.L, hira.S, igf1.L, il10.S, dsp.L, klhl41.L, mybpc3.L, pln.S, coa5.S, apob.L, myh7b.S, dnmt1.S, myoz2.L, smad6.S, myoz2.S, cd36.L, ncf1.S, des.2.S, nkx2-5.L, gja1.L, cacnb2.S, gata5.S, smad6.L, cox15.L,
adrb1.S, flnc.S, gata5.L, cd36.S, agt.L, zfpm2.S, vcam1.L, gja1.S, lztr1.S, vdr.S, nfatc1.S, dnajc30.L, bud23.L, ogt.L, igf1r.S, alpk3.S, actc1.S, lamp2.L, mbl2.L, flt4.S, tnni3.L, timp2.L, nexn.S, vcl.S, klhl41.S,
mthfr.L, lgals3.L, rcc1l.L, adgrl4.S, mthfd1.L, ankrd1.S, des.S, cs.L, vdr.L, corin.S, robo4.L, cs.S, tnnc1.L, gata6.L, flnc.L, mypn.S, fzd3.L, nexn.L, ankrd1.L, nrp1.L, alpk3.L, map3k7.S, cav3.L, igf1r.L, jarid2.L,
nf1.L, gata6.S, bcl2.S, mgp.S, coa5.L, adrb1.L, des.2.L, tnfrsf11b.L, sco2.S, tnfrsf11b.S, tcap.S, tshr.S, sos1.S, ptpn1.S, tpm1.S, myl9.S, nkx2-5.S, myl2.L, pld1.S, tbx20.L, tnnc1.S, trim63.S, agt.S, sh3pxd2b.S, robo4.S,
sp7.S, corin.L, flna.S, gsn.S, meis2.S, cacnb2.L, gata4.S, raf1.S, dsp.S, jag1.L, cav3.2.L, cacna1c.L, prkag2.S, ppp3cb.L, trim63.L, jph2.L, vcam1.S, tbx1.L, fhod3.L, slc25a4.S, fbn1.L, esr2.L, tpm1.L, fbn1.S, fhl1.S,
krasl.L, ace2.L, fhl1.L, braf.S, ppp3cb.S, flna.L, eif4h.S, cacna1c.S, dnmt1.L, apob.S, gata4.L, map3k7.L, hira.L, tshr.L, egr1.L, bambi.S, mmp1.L, ncf1.L, raf1.L, fnip1.L, il6.L, myo6.S, myl3.S, slc25a4.L, meis2.L,
dzip1.L, ace2.S, egr1.S, ndufs2.S, zfpm2.L, eif4h.L, becn1.L, notch1.S, timp2.S, il10.L, braf.L, klhl24.S, sh3pxd2b.L, lgals3.S, hspd1.L, bcl2.L, cox15.S, fnip1.S, lmna.L, bambi.L, mypn.L, csrp3.L, pln.L, tnnt2.L, nf1.S,
lztr1.L

Identifier: DOID:4079
Synonyms: heart valve diseases; Valvular Heart Disease; Valvular Heart Diseases
Parent terms: is a heart disease
Child terms with annotated genes: rheumatic heart disease (13); pulmonary valve disease (39); mitral valve disease (24); aortic valve disease (171); Heart Valve Prolapse (18); Cardiac Valvular Dysplasia (3)
